Unfavorable prognostic genes in Thyroid Carcinoma (TCGA)
Homo sapiens, Human Protein Atlas

Genes (323):
- ABCB8: (potential, p 2.65e-4)
- ABCE1: (potential, p 6.34e-4)
- ACACB: (potential, p 3.14e-4)
- ACAP3 (ArfGAP with coiled-coil, ankyrin repeat and PH domains 3): (potential, p 9.93e-4)
- ACTRT3: (potential, p 9.16e-4)
- ADAM22: (potential, p 3.04e-4)
- ADAMTS4: (potential, p 5.93e-4)
- ADM2: (potential, p 1.49e-4)
- AGTPBP1: (potential, p 2.14e-4)
- AKR1C3: (potential, p 1.44e-5)
- ALDH18A1: (potential, p 7.13e-4)
- ALDH1B1: (potential, p 2.64e-6)
- ALDH1L1: (potential, p 8.79e-4)
- AMDHD1: (potential, p 5.48e-4)
- ANGPTL2 (angiopoietin like 2): (potential, p 9.15e-4)
- ANKEF1: (potential, p 2.22e-4)
- ANTXR1: (potential, p 1.48e-4)
- AP1AR: (potential, p 2.70e-4)
- AP1S1 (adaptor related protein complex 1 subunit sigma 1): (potential, p 4.89e-4)
- ARF4: (potential, p 1.56e-4)
- ARHGAP20: (potential, p 7.14e-4)
- ARHGEF3: (potential, p 2.08e-4)
- ARL4D: (potential, p 4.04e-4)
- ARMC2: (potential, p 2.81e-4)
- ARSB: (potential, p 3.30e-4)
- ASGR1: (potential, p 8.17e-4)
- ATG12: (potential, p 1.81e-4)
- ATOSB (atos homolog B): (potential, p 5.85e-5)
- ATP10D: (potential, p 6.07e-4)
- BAG2: (potential, p 1.93e-5)
- BANP: (potential, p 5.52e-4)
- BEX1: (potential, p 2.92e-4)
- BYSL: (potential, p 1.68e-4)
- C17orf113: (potential, p 8.40e-4)
- C1orf53: (potential, p 7.60e-4)
- C2CD2: (potential, p 9.68e-4)
- CARS1: (potential, p 5.43e-5)
- CCDC117: (potential, p 1.49e-4)
- CCDC146: (potential, p 2.03e-4)
- CCDC180: (potential, p 1.96e-4)
- CCDC74B (coiled-coil domain containing 74B): (potential, p 8.02e-4)
- CD300C: (potential, p 2.96e-4)
- CDIN1: (potential, p 4.78e-5)
- CEP250: (potential, p 7.76e-4)
- CERCAM (cerebral endothelial cell adhesion molecule): (potential, p 7.67e-4)
- CFAP126 (cilia and flagella associated protein 126): (potential, p 3.89e-4)
- CHSY1: (potential, p 2.63e-4)
- CILP: (potential, p 1.86e-5)
- CLK3: (potential, p 9.71e-4)
- CMIP: (potential, p 3.82e-4)
- COL6A1: (potential, p 1.67e-4)
- COPZ2: (potential, p 3.68e-5)
- COTL1: (potential, p 6.69e-4)
- CPNE3: (potential, p 5.70e-4)
- CPPED1: (potential, p 2.64e-4)
- CPZ (carboxypeptidase Z): (potential, p 5.03e-4)
- CREB3L1: (potential, p 4.16e-4)
- CTHRC1: (potential, p 8.13e-4)
- CYCS: (potential, p 4.86e-5)
- CYP27B1 (cytochrome P450 family 27 subfamily B member 1): (potential, p 7.81e-4)
- DAXX (death domain associated protein): (potential, p 1.58e-5)
- DCAF17: (potential, p 6.74e-4)
- DGKQ: (potential, p 4.86e-4)
- DHODH: (potential, p 3.01e-4)
- DIAPH2: (potential, p 3.89e-4)
- DIO1 (iodothyronine deiodinase 1): (potential, p 4.51e-4)
- DMPK: (potential, p 9.82e-4)
- DNAAF11: (potential, p 5.27e-4)
- DNAAF8: (potential, p 1.68e-5)
- DNAJC10: (potential, p 4.91e-4)
- DPM1: (potential, p 9.78e-4)
- DPY19L2: (potential, p 4.42e-4)
- DTD2: (potential, p 7.34e-4)
- DTWD2: (potential, p 2.94e-4)
- DUSP12 (dual specificity phosphatase 12): (potential, p 4.08e-4)
- DUSP15: (potential, p 4.65e-4)
- DYNLRB2: (potential, p 6.81e-4)
- EEF1AKMT2: (potential, p 9.02e-5)
- ELL2: (potential, p 5.54e-4)
- ELMOD3: (potential, p 6.52e-4)
- ELN: (potential, p 4.29e-4)
- ENDOV: (potential, p 7.31e-6)
- ENSG00000268750: (potential, p 1.69e-4)
- ESRRG: (potential, p 5.35e-4)
- ETF1: (potential, p 6.74e-4)
- ETFDH: (potential, p 6.28e-4)
- EVL: (potential, p 8.40e-4)
- EYA2: (potential, p 7.53e-5)
- FADS1: (potential, p 3.95e-6)
- FAM171A1: (potential, p 2.50e-4)
- FAM220A: (potential, p 3.94e-4)
- FAXDC2: (potential, p 3.59e-4)
- FBXL7: (potential, p 8.52e-4)
- FCGBP: (potential, p 1.61e-4)
- FGF7: (potential, p 6.38e-4)
- FIBIN: (potential, p 1.85e-5)
- FITM2: (potential, p 8.67e-4)
- FKBP10: (potential, p 4.56e-4)
- FMOD: (potential, p 2.74e-4)
- FOXRED2: (potential, p 5.52e-5)
- FZD8 (frizzled class receptor 8): (potential, p 4.44e-4)
- GARNL3: (potential, p 7.09e-4)
- GAS1: (potential, p 3.05e-5)
- GDF11: (potential, p 2.07e-4)
- GDPD5: (potential, p 6.00e-4)
- GEM (GTP binding protein overexpressed in skeletal muscle): (potential, p 2.79e-4)
- GET4: (potential, p 8.35e-4)
- GFPT2: (potential, p 7.83e-5)
- GHR: (potential, p 6.29e-4)
- GMDS: (potential, p 4.48e-4)
- GMPS: (potential, p 6.37e-4)
- GNA14: (potential, p 4.26e-4)
- GNAL: (potential, p 3.53e-4)
- GOLGB1: (potential, p 5.08e-4)
- GPAT3: (potential, p 2.05e-4)
- GPI: (potential, p 7.38e-4)
- GPR132: (potential, p 6.92e-5)
- GPRASP1: (potential, p 9.07e-4)
- GZF1: (potential, p 1.38e-4)
- H1-0 (H1.0 linker histone): (potential, p 2.49e-4)
- HESX1: (potential, p 7.71e-4)
- HHIPL2: (potential, p 9.51e-4)
- HID1: (potential, p 7.32e-4)
- HMCN2: (potential, p 7.01e-4)
- HPGD: (potential, p 1.33e-5)
- HSDL1: (potential, p 4.20e-5)
- HSPA6: (potential, p 7.58e-4)
- HTRA3: (potential, p 2.51e-4)
- IDI1: (potential, p 7.37e-5)
- IFT25: (potential, p 6.26e-4)
- IFT70A: (potential, p 5.92e-4)
- IGF2BP3: (potential, p 1.72e-4)
- INSIG1: (potential, p 5.06e-4)
- IQSEC1: (potential, p 5.99e-4)
- ITGA10: (potential, p 3.24e-4)
- JHY: (potential, p 5.33e-4)
- KCNJ8: (potential, p 7.44e-4)
- KCTD9: (potential, p 8.45e-4)
- KDM6B: (potential, p 1.22e-4)
- L3MBTL4: (potential, p 1.40e-4)
- LMCD1: (potential, p 8.67e-4)
- LNPK: (potential, p 7.17e-4)
- LONRF1: (potential, p 7.13e-4)
- LRRC32: (potential, p 8.00e-4)
- LRRC45: (potential, p 4.48e-4)
- LRRC73: (potential, p 1.62e-4)
- LRRFIP2: (potential, p 8.11e-4)
- LRRTM1: (potential, p 2.13e-4)
- MAGED1 (MAGE family member D1): (potential, p 2.84e-4)
- MAN2A1: (potential, p 2.68e-4)
- MAP1A (microtubule associated protein 1A): (potential, p 1.72e-5)
- MAP3K10: (potential, p 9.92e-4)
- MAZ: (potential, p 9.58e-4)
- MB: (potential, p 5.60e-4)
- MEIS2: (potential, p 2.12e-4)
- METTL1: (potential, p 4.80e-4)
- METTL2B: (potential, p 1.55e-4)
- METTL8 (methyltransferase 8, tRNA N3-cytidine): (potential, p 5.16e-4)
- MFAP3L: (potential, p 2.39e-5)
- MID1: (potential, p 2.59e-4)
- MOB3B: (potential, p 7.81e-5)
- MRS2: (potential, p 2.90e-5)
- MTFR1: (potential, p 2.38e-4)
- MYL3: (potential, p 3.72e-5)
- NAP1L4 (nucleosome assembly protein 1 like 4): (potential, p 9.46e-5)
- NARF: (potential, p 5.10e-4)
- NAT16 (N-acetyltransferase 16 (putative)): (potential, p 2.66e-6)
- NLGN2: (potential, p 5.76e-4)
- NMNAT3: (potential, p 7.17e-4)
- NOCT: (potential, p 8.40e-4)
- NRXN2: (potential, p 5.78e-5)
- NXT1: (potential, p 1.02e-4)
- OGDHL: (potential, p 8.79e-4)
- OPA1: (potential, p 7.07e-4)
- OSCP1: (potential, p 4.86e-4)
- OSR2: (potential, p 6.35e-4)
- OXCT1: (potential, p 3.23e-4)
- PAPSS2: (potential, p 6.10e-5)
- PARM1: (potential, p 8.11e-4)
- PCLO: (potential, p 7.96e-5)
- PCMTD1: (potential, p 7.89e-4)
- PDE6B: (potential, p 2.97e-4)
- PDLIM3: (potential, p 3.16e-6)
- PDXK: (potential, p 9.37e-4)
- PEG3: (potential, p 5.78e-4)
- PEX1: (potential, p 7.98e-4)
- PFKFB2: (potential, p 2.23e-4)
- PFKFB4: (potential, p 6.05e-4)
- PGGT1B: (potential, p 6.28e-4)
- PHKB: (potential, p 1.83e-4)
- PHTF2: (potential, p 5.71e-4)
- PI4K2B: (potential, p 2.07e-4)
- PIGZ: (potential, p 1.61e-4)
- PIM1: (potential, p 2.14e-4)
- PIM3: (potential, p 1.09e-4)
- PLAA: (potential, p 1.85e-4)
- PLAGL1: (potential, p 8.94e-4)
- PLEKHG4B: (potential, p 6.36e-4)
- PMS2: (potential, p 2.57e-4)
- PNMA2: (potential, p 2.09e-5)
- POR: (potential, p 7.54e-4)
- PPARGC1A: (potential, p 2.79e-4)
- PPAT: (potential, p 1.58e-4)
- PPIF: (potential, p 2.86e-4)
- PPIP5K2: (potential, p 3.12e-4)
- PPP2R2B: (potential, p 3.75e-4)
- PRDM16 (PR/SET domain 16): (potential, p 3.57e-4)
- PRELID2: (potential, p 1.64e-5)
- PRKAB2: (potential, p 4.39e-4)
- PRKD1 (protein kinase D1): (potential, p 3.48e-4)
- PROX1: (potential, p 8.15e-4)
- PRUNE2: (potential, p 6.87e-4)
- PRXL2C: (potential, p 8.16e-4)
- PTCD3: (potential, p 1.02e-4)
- PTH1R: (potential, p 5.38e-5)
- PUS7: (potential, p 5.76e-4)
- PWWP3B: (potential, p 1.51e-4)
- R3HDM1: (potential, p 9.06e-5)
- RAB29: (potential, p 1.76e-4)
- RAB3IL1: (potential, p 3.55e-5)
- RAC3: (potential, p 6.82e-7)
- RAP1GAP: (potential, p 7.91e-4)
- RIOX2: (potential, p 3.40e-4)
- RMDN1: (potential, p 7.93e-4)
- RNF122: (potential, p 6.83e-4)
- RNF32: (potential, p 2.15e-4)
- RO60: (potential, p 1.20e-4)
- ROR2: (potential, p 1.16e-6)
- RPGRIP1L: (potential, p 8.90e-4)
- RPP14: (potential, p 3.69e-4)
- SCARF2: (potential, p 9.11e-4)
- SCGB2A1: (potential, p 6.39e-4)
- SCRN3 (secernin 3): (potential, p 1.07e-4)
- SCUBE3: (potential, p 7.73e-5)
- SEC22B: (potential, p 8.24e-4)
- SEMA6B: (potential, p 2.44e-5)
- SEMA6D: (potential, p 8.35e-4)
- SERPINA3: (potential, p 2.90e-4)
- SHLD2: (potential, p 8.67e-4)
- SIKE1: (potential, p 8.35e-4)
- SIX4: (potential, p 3.08e-4)
- SLC19A1: (potential, p 8.17e-5)
- SLC22A3: (potential, p 4.57e-4)
- SLC24A3: (potential, p 5.08e-4)
- SLC25A25 (solute carrier family 25 member 25): (potential, p 4.65e-4)
- SLC25A51: (potential, p 3.13e-4)
- SLC2A8: (potential, p 4.63e-4)
- SLC2A9: (potential, p 2.60e-4)
- SLC35A4: (potential, p 6.77e-4)
- SLC35B3: (potential, p 2.36e-4)
- SLC39A11: (potential, p 3.24e-4)
- SLC39A7: (potential, p 1.27e-4)
- SLC43A1: (potential, p 2.26e-4)
- SLC6A8: (potential, p 8.27e-5)
- SLC7A6: (potential, p 3.43e-4)
- SLX4IP: (potential, p 4.20e-4)
- SMAD9: (potential, p 3.57e-5)
- SNAI1 (snail family transcriptional repressor 1): (potential, p 2.06e-6)
- SOCS3: (potential, p 8.55e-4)
- SOX7: (potential, p 2.07e-4)
- SPATA2: (potential, p 1.13e-4)
- SPATA25: (potential, p 3.60e-5)
- SQLE: (potential, p 1.81e-4)
- STARD4: (potential, p 1.45e-4)
- STC1: (potential, p 1.28e-4)
- STEAP2: (potential, p 4.22e-5)
- STOX2 (storkhead box 2): (potential, p 3.09e-4)
- STX1A: (potential, p 1.32e-4)
- SUGCT (succinyl-CoA:glutarate-CoA transferase): (potential, p 2.66e-5)
- SYNDIG1: (potential, p 2.24e-7)
- SYNGAP1: (potential, p 1.74e-4)
- TATDN3: (potential, p 9.60e-4)
- TCFL5: (potential, p 3.13e-4)
- TGFBR3 (transforming growth factor beta receptor 3): (potential, p 2.52e-4)
- TIMP4: (potential, p 3.12e-4)
- TMED10: (potential, p 3.96e-4)
- TMEM120B: (potential, p 1.28e-6)
- TMEM263: (potential, p 7.08e-4)
- TMEM267: (potential, p 1.10e-4)
- TMEM268: (potential, p 4.87e-4)
- TMEM273: (potential, p 6.80e-4)
- TMEM45A: (potential, p 1.54e-4)
- TMEM63C: (potential, p 9.15e-7)
- TOP3A: (potential, p 3.59e-5)
- TPD52L2: (potential, p 1.80e-4)
- TRIM45: (potential, p 5.03e-5)
- TRIO: (potential, p 1.55e-4)
- TRMT10A: (potential, p 2.80e-5)
- TRMT9B: (potential, p 5.45e-4)
- TRPM4: (potential, p 3.17e-4)
- TSHZ1: (potential, p 9.78e-4)
- TSHZ2: (potential, p 2.29e-5)
- TSLIG3A: (potential, p 6.71e-5)
- TUBB2B: (potential, p 1.39e-6)
- UCHL5: (potential, p 1.24e-6)
- UNC119: (potential, p 1.34e-5)
- VAV2 (vav guanine nucleotide exchange factor 2): (potential, p 8.72e-4)
- VLDLR: (potential, p 2.11e-4)
- VPS53: (potential, p 3.00e-4)
- WDR36: (potential, p 6.55e-4)
- WDR37: (potential, p 5.48e-7)
- WDR73: (potential, p 9.14e-4)
- ZBTB21: (potential, p 3.69e-4)
- ZBTB25: (potential, p 3.41e-4)
- ZC4H2: (potential, p 9.61e-4)
- ZFP41: (potential, p 4.34e-4)
- ZFPM2: (potential, p 3.85e-4)
- ZMAT4: (potential, p 1.37e-4)
- ZNF18: (potential, p 7.89e-4)
- ZNF23: (potential, p 2.55e-4)
- ZNF25: (potential, p 4.84e-4)
- ZNF280C: (potential, p 4.21e-4)
- ZNF331 (zinc finger protein 331): (potential, p 2.82e-4)
- ZNF512B: (potential, p 4.34e-4)
- ZNF517: (potential, p 4.83e-4)
- ZNF518A: (potential, p 1.68e-4)
- ZNF530: (potential, p 5.93e-5)
- ZNF600: (potential, p 4.14e-4)
- ZNF672: (potential, p 1.38e-4)
- ZNF721: (potential, p 9.90e-4)
- ZNF736: (potential, p 4.19e-4)
- ZNF843: (potential, p 2.18e-5)
- ZSCAN21: (potential, p 7.71e-4)
